GO term: L-threonine 3-dehydrogenase activity
Species: Mus musculus
Database: Gene Ontology annotations
Description: Catalysis of the reaction: L-threonine + NAD+ = (2S)-2-amino-3-oxobutanoate + NADH + H+.
Identifier: GO:0008743
Parent terms: is a oxidoreductase activity, acting on the CH-OH group of donors, NAD or NADP as acceptor
Aspect: molecular function
Evidence codes: IBA biological aspect of ancestor; IDA direct assay; IEA electronic annotation

Genes annotated directly (1):
- Tdh (L-threonine dehydrogenase): enables, IDA PMID:21896756; IDA PMID:26492815; IEA; IBA
